# Karak Syndrome

Organism: Rattus norvegicus
Source: Rat Genome Database disease ontology annotations
Evidence codes: ISO sequence orthology

Genes annotated directly (1):
- Pla2g6 (phospholipase A2 group VI): ISO from ClinVar PMID:16783378

Identifier: DOID:9004320
Parent terms: is a syndrome; is a neuroaxonal dystrophy
